Organism: Mus musculus
Source: Enrichr library MGI Mammalian Phenotype Level 4 2024
Set type: genes associated with a phenotype
Resource: http://www.informatics.jax.org/

Genes (50):
Ackr1, Adipoq, Ank, Bbln, Chsy1, Ciita, Cldn18, Clec11a, Clec2d, Col1a1, Col2a1, Evc2, Fam20c, Fgfr3, Fig4, Fzd9, Gnptab, Gpr65, Hfe, Idh2, Ifitm5, Inpp5d, Isg15, Itln1, Kitl,
Klf10, Mcph1, Mecom, Mfap2, Notch2, Notch3, P3h1, P3h4, Pdia3, Postn, Ppib, Prdm5, Rassf2, Ror2, Runx3, Scube2, Serpinf1, Sh3bp2, Slc10a7, Son, Tmem119, Tmem178, Twsg1, Wwox, Zbtb40

Gene list: Decreased Trabecular Bone Volume MP:0010879
